Relations of Saccharomyces cerevisiae PUS1 in curated interaction databases, through Pathway Commons

PUS1 interacts with CCR4 (BioGRID) [PMID 29158339]; IMD4 (IntAct) [PMID 16429126]; NAB2 (BioGRID) [PMID 19840948]; RPL27A (IntAct) [PMID 16429126]; RPL3 (IntAct) [PMID 16429126]; RPL30 (IntAct) [PMID 16429126]; RPL5 (IntAct) [PMID 16429126]; RPL7A (IntAct) [PMID 16429126]; RPS17A (IntAct) [PMID 16429126]; RPS3 (IntAct) [PMID 16429126]; TAN1 (IntAct/BioGRID) [PMID 16554755].